# primitive endoderm

Organism: Mus musculus
Source: Alliance of Genome Resources curated wild-type expression
Aspect: anatomical structure

Genes expressed here (200):
- 4933427D14Rik: (TS09, RT-PCR)
- Aasdhppt: (TS09, RT-PCR)
- Acss2: (TS11, immunohistochemistry) PMID:33450185
- Actr8: (TS09, RT-PCR)
- Afp: (TS11, RNA in situ) PMID:26494787; (TS10, RNA in situ) PMID:26494787; 2 more
- Ahctf1: (TS06, RNA in situ) PMID:15507119
- Ahnak: (TS11, immunohistochemistry) PMID:14516657
- Airn: (TS09, RT-PCR) PMID:25918552
- Alg14: (TS09, RT-PCR)
- Amn: (TS06, RNA in situ) PMID:18083160; (TS06, RNA in situ) PMID:11279523
- Apoe: (TS11, immunohistochemistry) PMID:1423604
- Arid1b: (TS11, RNA in situ) PMID:21647563
- Atp1a1: (TS07, immunohistochemistry) PMID:34588579
- Atp2b1: (TS09, RT-PCR)
- Atp6v0c: (TS06, immunohistochemistry) PMID:34588579
- Bmp6: (TS09, RT-PCR) PMID:9152011
- Bmpr1a (bone morphogenetic protein receptor, type 1A): (TS08, immunohistochemistry) PMID:22698281
- Borcs6: (TS07, knock-in reporter) PMID:35726782; (TS11, RNA in situ) PMID:35726782; 2 more
- Ccdc59: (TS09, RT-PCR)
- Cd2ap: (TS06, knock-in reporter) PMID:26142281
- Cdh1: (TS09, immunohistochemistry) PMID:8821035; (TS09, immunohistochemistry) PMID:32521258; 10 more
- Cer1: (TS07, RNA in situ) PMID:11412024; (TS07, RNA in situ) PMID:26975355; 7 more
- Cers6: (TS06, knock-in reporter) PMID:26142281
- Cfc1: (TS07, RNA in situ) PMID:20346354; (TS08, RNA in situ) PMID:20346354; 2 more
- Chrd: (TS11, immunohistochemistry) PMID:19615442
- Cited1: (TS10, RNA in situ) PMID:9533950
- Cited2: (TS08, RNA in situ) PMID:9533950
- Cldn6: (TS09, RNA in situ) PMID:18213590
- Clpx: (TS09, RT-PCR)
- Col2a1: (TS11, RNA in situ) PMID:9119111
- Col4a1: (TS06, immunohistochemistry) PMID:18083160
- Col4a2: (TS06, immunohistochemistry) PMID:18083160
- Ctnna1: (TS09, immunohistochemistry) PMID:8821035
- Ctnnb1: (TS07, immunohistochemistry) PMID:23824574; (TS07, immunohistochemistry) PMID:34588579; 1 more
- Ctsh: (TS10, immunohistochemistry) PMID:17500053
- Cubn (cubilin): (TS06, immunohistochemistry) PMID:18083160
- Cxadr (coxsackie virus and adenovirus receptor): (TS07, immunohistochemistry) PMID:27226313; (TS06, immunohistochemistry) PMID:27226313
- Dab2: (TS06, immunohistochemistry) PMID:12413896; (TS06, immunohistochemistry) PMID:24277939; 9 more
- Dbr1: (TS09, RT-PCR)
- Dctn6: (TS09, RT-PCR)
- Ddx59: (TS09, RT-PCR)
- Dhh: (TS09, RT-PCR) PMID:9152011
- Dkk1: (TS09, immunohistochemistry) PMID:32521258; (TS08, RNA in situ) PMID:19615442; 1 more
- Dll1: (TS11, RNA in situ) PMID:16766699
- Dll3 (delta like canonical Notch ligand 3): (TS11, RNA in situ) PMID:16766699
- Dmbt1: (TS06, knock-in reporter) PMID:15452149
- Dnaaf2: (TS09, RT-PCR)
- Dnmt3a: (TS11, immunohistochemistry) PMID:18544626; (TS07, immunohistochemistry) PMID:18544626; 1 more
- Dnmt3b (DNA methyltransferase 3B): (TS07, immunohistochemistry) PMID:18544626; (TS11, immunohistochemistry) PMID:18544626; 2 more
- Dnmt3l (DNA methyltransferase 3-like): (TS06, immunohistochemistry) PMID:23293288
- Dppa3: (TS12, immunohistochemistry) PMID:22019303
- Dsc2: (TS08, immunohistochemistry) PMID:9864371
- Dsg2: (TS08, immunohistochemistry) PMID:9864371
- Dsp: (TS08, immunohistochemistry) PMID:9864371; (TS07, immunohistochemistry) PMID:9864371
- Ecsit: (TS11, RNA in situ) PMID:14633973
- Elof1: (TS09, RT-PCR)
- Emb: (TS10, RNA in situ) PMID:10328927; (TS11, RNA in situ) PMID:1965893
- Eomes: (TS07, immunohistochemistry) PMID:24120664; (TS09, immunohistochemistry) PMID:33199445
- Epo: (TS10, immunohistochemistry)
- Eras: (TS07, RT-PCR) PMID:26269429; (TS09, RT-PCR) PMID:26269429
- Exoc2: (TS09, RT-PCR)
- Ezr: (TS07, immunohistochemistry) PMID:34588579
- F3 (coagulation factor III, tissue factor): (TS09, immunohistochemistry) PMID:8686734; (TS11, immunohistochemistry) PMID:8686734
- Fgf3: (TS11, northern) PMID:2429320
- Fgf5: (TS06, RNA in situ) PMID:11839785
- Fgf8: (TS08, RNA in situ) PMID:7583127; (TS09, RNA in situ) PMID:7583127
- Fgfbp3: (TS11, RNA in situ) PMID:18973680
- Fgfr2 (fibroblast growth factor receptor 2): (TS07, knock-in reporter) PMID:30552867
- Fn1: (TS10, immunohistochemistry) PMID:376373
- Foxa1: (TS09, RT-PCR) PMID:9152011
- Foxa2: (TS11, RNA in situ) PMID:10430909; (TS09, immunohistochemistry) PMID:39251590; 6 more
- Foxh1: (TS07, RNA in situ) PMID:16580991; (TS06, RNA in situ) PMID:16580991
- Fzd5: (TS07, RNA in situ) PMID:17576136
- Fzd8: (TS08, RNA in situ) PMID:15261835; (TS07, RNA in situ) PMID:15261835
- Gata4: (TS12, knock-in reporter) PMID:30530745; (TS06, knock-in reporter) PMID:30530745; 13 more
- Gata6: (TS08, immunohistochemistry) PMID:30842444; (TS08, immunohistochemistry) PMID:32145025; 14 more
- Glrx3: (TS09, RT-PCR)
- Gpa33: (TS06, immunohistochemistry) PMID:11044613
- Gpr83: (TS06, immunohistochemistry) PMID:36626872; (TS07, immunohistochemistry) PMID:36626872
- Gpx3: (TS11, RNA in situ) PMID:9508085
- Gsc: (TS09, RNA in situ) PMID:7924997
- H19: (TS09, RNA in situ) PMID:9689088
- H1f0: (TS08, immunohistochemistry) PMID:28766996
- H1f10: (TS08, immunohistochemistry) PMID:28766996
- Hgf: (TS10, RNA in situ) PMID:8631159
- Hhex (hematopoietically expressed homeobox): (TS07, RNA in situ) PMID:10535967; (TS07, RNA in situ) PMID:26975355; 3 more
- Hnf1b: (TS06, knock-in reporter) PMID:10518496; (TS07, knock-in reporter) PMID:10518496
- Hnf4a: (TS09, RNA in situ) PMID:21283715; (TS07, RNA in situ) PMID:8052626; 2 more
- Id1: (TS07, immunohistochemistry) PMID:31204172
- Ifitm3 (interferon induced transmembrane protein 3): (TS09, immunohistochemistry) PMID:23639725
- Igf2r: (TS09, RT-PCR) PMID:25918552
- Ihh (Indian hedgehog): (TS09, RT-PCR) PMID:9152011; (TS09, RNA in situ) PMID:9242425
- Ino80: (TS08, RNA in situ) PMID:26975355; (TS07, RNA in situ) PMID:26975355; 2 more
- Ipo11: (TS09, RT-PCR)
- Itga6: (TS09, immunohistochemistry) PMID:7583004; (TS11, immunohistochemistry) PMID:7583004
- Itgb1: (TS09, immunohistochemistry) PMID:32521258
- Itpkc: (TS06, knock-in reporter) PMID:26142281
- Krt8: (TS08, immunohistochemistry) PMID:9864371
- Lamp1: (TS09, immunohistochemistry) PMID:35726782
- Lamp2: (TS09, immunohistochemistry) PMID:32521258; (TS09, immunohistochemistry) PMID:22698281; 2 more
- Lefty1: (TS08, RNA in situ) PMID:19615442; (TS07, RNA in situ) PMID:20346354; 4 more
- Lhx1: (TS10, immunohistochemistry) PMID:10328927; (TS09, immunohistochemistry) PMID:26494787; 5 more
- Lrp2: (TS06, immunohistochemistry) PMID:18083160; (TS06, RNA in situ) PMID:18083160
- Lrpap1 (low density lipoprotein receptor-related protein associated protein 1): (TS06, RNA in situ) PMID:18083160
- Mcrs1: (TS11, knock-in reporter) PMID:31671403; (TS09, RT-PCR); 1 more
- Med20 (mediator complex subunit 20): (TS09, RT-PCR)
- Mepce: (TS09, RT-PCR)
- Met: (TS10, RNA in situ) PMID:8631159
- Mir106a: (TS07, RNA in situ) PMID:19073166; (TS09, RNA in situ) PMID:19073166
- Mir17: (TS07, RNA in situ) PMID:19073166; (TS09, RNA in situ) PMID:19073166
- Mir20a: (TS09, RNA in situ) PMID:19073166
- Mir93: (TS09, RNA in situ) PMID:19073166; (TS07, RNA in situ) PMID:19073166
- Mixl1: (TS11, RNA in situ) PMID:10716450
- Mki67: (TS08, immunohistochemistry) PMID:28766996
- Mrm3: (TS09, RT-PCR)
- Mrpl22: (TS09, RT-PCR); (TS09, RT-PCR) PMID:32376682
- Mrpl3: (TS09, RT-PCR) PMID:32376682; (TS09, RT-PCR)
- Mrpl44: (TS09, RT-PCR); (TS09, RT-PCR) PMID:32376682
- Mrps18c: (TS09, RT-PCR) PMID:32376682; (TS09, RT-PCR)
- Mrps22: (TS09, RT-PCR); (TS09, RT-PCR) PMID:32376682
- Mrps25: (TS09, RT-PCR)
- Msx1: (TS09, RNA in situ) PMID:27435625; (TS12, RNA in situ) PMID:27435625; 1 more
- Msx2 (msh homeobox 2): (TS09, RNA in situ) PMID:27435625; (TS11, RNA in situ) PMID:27435625; 1 more
- Mtpap: (TS09, RT-PCR)
- Nars2: (TS09, RT-PCR)
- Ndufa9: (TS09, RT-PCR)
- Ndufs8 (NADH:ubiquinone oxidoreductase core subunit S8): (TS09, RT-PCR)
- Nodal: (TS10, RNA in situ) PMID:7924997; (TS08, RNA in situ) PMID:21047506; 10 more
- Notch1 (notch 1): (TS11, RNA in situ) PMID:16766699
- Nr5a2: (TS09, immunohistochemistry) PMID:15831456; (TS09, RNA in situ) PMID:15831456
- Orc6: (TS09, RT-PCR)
- Otx2 (orthodenticle homeobox 2): (TS09, immunohistochemistry) PMID:8887325; (TS08, knock-in reporter) PMID:19615442; 10 more
- Pam16: (TS09, immunohistochemistry) PMID:12704206
- Pcsk5: (TS11, RNA in situ) PMID:8698813
- Pdgfra: (TS06, knock-in reporter) PMID:20826533
- Pias3: (TS06, immunohistochemistry) PMID:17991485
- Pkd2: (TS08, immunohistochemistry) PMID:10409293
- Pold2: (TS09, RT-PCR)
- Polr1a: (TS09, RT-PCR)
- Pou5f1: (TS07, RNA in situ) PMID:11839785; (TS06, immunohistochemistry) PMID:27292645; 9 more
- Prdm4: (TS11, RNA in situ) PMID:23918801; (TS09, RNA in situ) PMID:23918801
- Prim1: (TS09, RT-PCR)
- Prkcz: (TS06, immunohistochemistry) PMID:34588579; (TS07, immunohistochemistry) PMID:34588579
- Prpf4b (pre-mRNA processing factor 4B): (TS09, RT-PCR)
- Ptbp1 (polypyrimidine tract binding protein 1): (TS09, knock-in reporter) PMID:21423341; (TS11, immunohistochemistry) PMID:21423341; 1 more
- Ptbp2: (TS11, immunohistochemistry) PMID:21423341
- Rab11a: (TS09, RT-PCR)
- Rab4a (RAB4A, member RAS oncogene family): (TS09, immunohistochemistry) PMID:32521258
- Rab7: (TS09, immunohistochemistry) PMID:22698281; (TS09, immunohistochemistry) PMID:35726782; 1 more
- Racgap1: (TS09, RNA in situ) PMID:11287179
- Ranbp2: (TS09, RT-PCR)
- Rbp4: (TS11, RNA in situ) PMID:12663486; (TS06, RNA in situ) PMID:12663486
- Rex2: (TS06, RT-PCR) PMID:26142281
- Riok1 (RIO kinase 1): (TS09, RT-PCR)
- Rpain: (TS09, RT-PCR)
- Sall4 (spalt like transcription factor 4): (TS08, RNA in situ) PMID:16790473
- Sars1: (TS09, RT-PCR)
- Sdhaf2: (TS09, RT-PCR)
- Sfrp5: (TS08, RNA in situ) PMID:12972006
- Shisa2 (shisa family member 2): (TS09, RNA in situ) PMID:17481602; (TS07, RNA in situ) PMID:17481602
- Ska2: (TS09, RT-PCR)
- Slc2a3: (TS08, immunohistochemistry) PMID:18948350; (TS11, immunohistochemistry) PMID:18948350
- Slc34a2: (TS12, RNA in situ) PMID:19233126; (TS11, RNA in situ) PMID:19233126
- Slc38a2: (TS08, immunohistochemistry) PMID:27373508
- Smad1: (TS08, immunohistochemistry) PMID:12351174; (TS08, knock-in reporter) PMID:12351174
- Smad5: (TS08, immunohistochemistry) PMID:12351174
- Smad9: (TS08, immunohistochemistry) PMID:12351174
- Snai1 (snail family zinc finger 1): (TS09, RNA in situ) PMID:1483390
- Snapc2: (TS09, RT-PCR)
- Snx1: (TS08, immunohistochemistry) PMID:32521258; (TS09, immunohistochemistry) PMID:22698281
- Sox17: (TS10, immunohistochemistry) PMID:33450185; (TS11, immunohistochemistry) PMID:33450185; 3 more
- Sox2: (TS06, RT-PCR) PMID:26142281
- Sox7: (TS11, knock-in reporter) PMID:28577909
- Spp1: (TS06, RNA in situ) PMID:9649510
- Spry4 (sprouty RTK signaling antagonist 4): (TS07, knock-in reporter) PMID:29964027; (TS11, knock-in reporter) PMID:29964027
- Stat3: (TS09, immunohistochemistry) PMID:19073166
- T: (TS10, immunohistochemistry) PMID:16545989
- Taf4b: (TS10, RNA in situ) PMID:27026076
- Timm22: (TS09, RT-PCR)
- Tjp1: (TS06, immunohistochemistry) PMID:23728800; (TS07, immunohistochemistry) PMID:27226313
- Tmem50b: (TS06, RT-PCR) PMID:26142281
- Tmx2: (TS09, RT-PCR)
- Trit1: (TS09, RT-PCR)
- Ttr: (TS12, RNA in situ) PMID:19415627; (TS07, RNA in situ) PMID:19415627; 1 more
- Tubgcp4: (TS09, RT-PCR)
- Vegfa: (TS06, knock-in reporter) PMID:10433823
- Vil1: (TS07, immunohistochemistry) PMID:2686960; (TS09, immunohistochemistry) PMID:2686960; 1 more
- Vps26a: (TS10, RNA in situ) PMID:1638986; (TS09, RNA in situ) PMID:1638986; 1 more
- Vps41: (TS09, immunohistochemistry) PMID:22698281
- Wnt3: (TS09, RNA in situ) PMID:10431240; (TS09, RNA in situ) PMID:11412024
- Ylpm1: (TS09, RT-PCR)
- Yy1: (TS09, immunohistochemistry) PMID:22669107
- Zc3h4: (TS09, RT-PCR)
- Zfp407: (TS09, RT-PCR)
- Zfp600: (TS06, RT-PCR) PMID:26142281
- Zfp978: (TS06, RT-PCR) PMID:26142281
- Zfp979: (TS06, RT-PCR) PMID:26142281
- Zfp980: (TS06, RT-PCR) PMID:26142281
- Zfp982: (TS06, RT-PCR) PMID:26142281
- Zwint (ZW10 interactor): (TS09, RT-PCR)

Further genes annotated to more specific terms (24):
Aff1 Aggf1 Amot Bmp2 Celsr1 Chst15 Cnbp Col1a1 Col1a2 Flrt2 Flrt3 Furin Gpc4 Hesx1 Nhlrc2 Nuak1 Pkdcc Porcn Runx1 Smim14 Sparc Stx7 Tes Tox3

Identifier: EMAPA:16051
Parent terms: part of endoderm; part of blastocyst; part of conceptus; part of egg cylinder
Child terms with annotated genes: anterior visceral endoderm (39); posterior visceral endoderm (12); embryonic visceral endoderm (32)
